Organism: Macaca mulatta
Source: Gene Ontology annotations
Aspect: biological process
Further genes annotated only to more specific terms: 656
Evidence codes: IBA biological aspect of ancestor; IEA electronic annotation

Genes annotated directly (2):
- PALS1 (protein associated with LIN7 1, MAGUK p55 family member): involved in, IBA
- LRP4 (LDL receptor related protein 4): involved in, IBA

Genes annotated directly: involved in, IEA (7):
- FAT4 (FAT atypical cadherin 4)
- PTF1A (pancreas associated transcription factor 1a)
- SIX4 (SIX homeobox 4)
- FGFR1 (fibroblast growth factor receptor 1)
- THOC2 (THO complex subunit 2)
- SIX1 (SIX homeobox 1)
- GSX2 (GS homeobox 2)

GO term: generation of neurons
The process in which nerve cells are generated. This includes the production of neuroblasts and their differentiation into neurons.
Identifier: GO:0048699
Synonyms: neuron generation
Parent terms: is a neurogenesis
Child terms with annotated genes: neuron migration (48); neuroblast proliferation (12); neuroblast differentiation (2); forebrain generation of neurons (24); neuron differentiation (621)
